Organism: Mus musculus
Source: Gene Ontology annotations
Aspect: biological process
Evidence codes: HDA high-throughput direct assay; IBA biological aspect of ancestor; IDA direct assay; IEA electronic annotation; IEP expression pattern; IGI genetic interaction; IMP mutant phenotype; ISO sequence orthology; ISS sequence or structural similarity

Genes annotated directly (82):
- Fosl2 (fos-like antigen 2): acts upstream of or within, IMP PMID:20837772; IMP PMID:30181393
- Fignl1 (fidgetin-like 1): involved in, IMP PMID:17352653
- Twist1 (twist basic helix-loop-helix transcription factor 1): acts upstream of or within, IMP PMID:15030764
- Shox2 (SHOX homeobox 2): acts upstream of or within, IMP (occurs in endochondral bone; results in acquisition of features of osteoblast) PMID:18514492; IMP (occurs in intramembranous bone; results in acquisition of features of osteoblast) PMID:18514492
- Panx3 (pannexin 3): involved in, IDA PMID:21690309
- Bmp6 (bone morphogenetic protein 6): acts upstream of or within, IGI with Bmp2 (results in acquisition of features of osteoblast) PMID:16109715 | involved in, IEA
- Map2k6 (mitogen-activated protein kinase kinase 6): involved in, IMP (part of bone development) PMID:20551513
- Chrd (chordin): acts upstream of or within, IDA PMID:15381701
- Mir338 (microRNA 338): involved in, IDA PMID:31281513
- Wnt3a (WNT family member 3A): acts upstream of or within, IGI with Ccn1 PMID:16581771
- Tmem119 (transmembrane protein 119): acts upstream of or within, IDA PMID:21239498; IMP PMID:21239498
- Nf1 (neurofibromin 1): acts upstream of or within, IMP (results in acquisition of features of osteoblast) PMID:16893911
- Nog (noggin): involved in, IMP PMID:10780858
- Adar (adenosine deaminase, RNA-specific): acts upstream of or within, IMP PMID:23123729
- Smo (smoothened, frizzled class receptor): acts upstream of or within, IMP (results in acquisition of features of osteoblast) PMID:14973297 | involved in, IEA
- Bmpr2 (bone morphogenetic protein receptor type 2): involved in, IDA PMID:7798324; IEA; ISO
- Tgfbr3 (transforming growth factor, beta receptor III): acts upstream of or within, IMP (occurs in palatal shelf) PMID:25382630
- Smad4 (SMAD family member 4): involved in, ISO; IEA
- Bmpr1b (bone morphogenetic protein receptor, type 1B): involved in, IDA (part of bone development) PMID:20551513; IEA; ISO
- Gli2 (GLI-Kruppel family member GLI2): acts upstream of or within, IGI with Ift80 PMID:22771375 | involved in, ISO
- Akt1 (Akt serine/threonine kinase 1): acts upstream of or within, IGI with Bmp2 PMID:19208758; IGI with Igfbp5 PMID:19208758 | involved in, IEA; ISO
- Lhfpl6 (LHFPL tetraspan subfamily member 6): acts upstream of or within, IMP PMID:31042701
- Mef2d (myocyte enhancer factor 2D): acts upstream of or within, IGI with Mef2c (occurs in sternum; results in acquisition of features of hypertrophic chondrocyte) PMID:17336904
- Lgr4 (leucine-rich repeat-containing G protein-coupled receptor 4): involved in, IMP PMID:19605502
- Id4 (inhibitor of DNA binding 4): acts upstream of or within, IMP (occurs in bone; results in acquisition of features of osteoblast) PMID:20628571
- Mef2c (myocyte enhancer factor 2C): acts upstream of or within, IGI with Mef2d (occurs in sternum; results in acquisition of features of osteoblast) PMID:17336904 | involved in, IEP PMID:21652706
- Enpp1 (ectonucleotide pyrophosphatase/phosphodiesterase 1): involved in, IMP (part of bone mineralization; occurs in osteoblast) PMID:15920156; IDA PMID:21930712; IMP PMID:21930712
- Lox (lysyl oxidase): acts upstream of or within, IMP PMID:19458888
- Smad1 (SMAD family member 1): involved in, IDA PMID:7798324; IEA; ISO
- Junb (jun B proto-oncogene, AP-1 transcription factor subunit): acts upstream of or within, IMP PMID:14769860
- Sox2 (SRY (sex determining region Y)-box 2): involved in, ISO; IEA
- Mapk11 (mitogen-activated protein kinase 11): involved in, IMP (part of bone development) PMID:20551513
- Bmp4 (bone morphogenetic protein 4): acts upstream of or within, IDA PMID:15381701 | involved in, ISS; IEA; ISO
- Cbfb (core binding factor beta): acts upstream of or within, IMP (occurs in skeleton; results in acquisition of features of osteoblast) PMID:12434156
- Igf2 (insulin-like growth factor 2): involved in, IEP PMID:16311053
- Dhh (desert hedgehog): acts upstream of or within, IDA PMID:25639508 | involved in, IEA
- Bmpr1a (bone morphogenetic protein receptor, type 1A): involved in, IDA PMID:7798324
- Bmp8a (bone morphogenetic protein 8a): involved in, IDA PMID:12925636
- Smad3 (SMAD family member 3): involved in, IMP PMID:11585338
- Wwtr1 (WW domain containing transcription regulator 1): acts upstream of or within, IGI with Bmp2 (results in acquisition of features of osteoblast) PMID:16099986; IMP (results in acquisition of features of osteoblast) PMID:16099986
- Mir2861 (microRNA 2861): acts upstream of or within positive effect, IDA PMID:19920351; IMP PMID:19920351
- Twist2 (twist basic helix-loop-helix transcription factor 2): acts upstream of or within, IMP PMID:15030764
- Sp7 (Sp7 transcription factor 7): acts upstream of or within, IMP PMID:11792318 | involved in, IEA; ISO
- Epha2 (Eph receptor A2): involved in, IMP PMID:19299512
- Sirt7 (sirtuin 7): involved in, IMP PMID:30026585
- Hira (histone cell cycle regulator): acts upstream of or within, IGI with H3f3a PMID:22705305; IGI with H3f3b PMID:22705305; IGI with H3f3c PMID:22705305
- Gdf2: acts upstream of or within, IGI with Id1 PMID:15161906; IGI with Id2 PMID:15161906; IGI with Id3 PMID:15161906; IGI with Hey1 PMID:18986983
- Fgf9 (fibroblast growth factor 9): acts upstream of or within, IMP (occurs in femur; results in acquisition of features of osteoblast) PMID:17544391
- Gabbr1 (gamma-aminobutyric acid type B receptor subunit 1): involved in, ISO; IEA
- Msx2 (msh homeobox 2): involved in, IDA PMID:15383550
- Glis1 (GLIS family zinc finger 1): involved in, IMP PMID:30544251
- Erh (ERH mRNA splicing and mitosis factor): involved in, HDA (results in determination of mesenchymal stem cell) PMID:16210410
- Gja1 (gap junction protein, alpha 1): acts upstream of or within, IMP PMID:12606326; IMP PMID:21934140
- Myoc (myocilin): involved in, IDA PMID:23629661; IBA; IEA; ISO
- Ift80 (intraflagellar transport 80): acts upstream of or within, IGI with Gli2 PMID:22771375; IMP PMID:22771375; IMP (occurs in preosteoblast) PMID:26996322
- Igf1 (insulin-like growth factor 1): involved in, IEP PMID:16311053
- Ihh (Indian hedgehog): acts upstream of or within, IMP PMID:14973297; IDA PMID:25639508; IGI with Scube2 PMID:25639508; IMP PMID:25639508 | involved in, IEA
- Col1a1 (collagen, type I, alpha 1): involved in, IEP PMID:16311053
- Runx2 (runt related transcription factor 2): acts upstream of or within, IMP (occurs in skeleton; results in acquisition of features of osteoblast) PMID:15389629; IGI with Bmp2 (results in acquisition of features of osteoblast) PMID:15565649; IGI with Wwtr1 PMID:16099986 | involved in, IDA PMID:21930712; ISO; IEA
- Wnt11 (WNT family member 11): acts upstream of or within, IGI with Rspo2 (results in acquisition of features of osteoblast) PMID:19213727; IGI with Bmp2 (results in acquisition of features of osteoblast) PMID:19213727
- Igfbp3 (insulin-like growth factor binding protein 3): involved in, IEP PMID:16311053
- Mapk14 (mitogen-activated protein kinase 14): involved in, IMP (part of bone development) PMID:20551513
- Pten (phosphatase and tensin homolog): acts upstream of or within, ISO
- Wwox (WW domain-containing oxidoreductase): acts upstream of or within, IMP (results in acquisition of features of osteoblast) PMID:18487609
- Ccn1 (cellular communication network factor 1): acts upstream of or within, IGI with Wnt3a PMID:16581771
- Trp53inp2 (transformation related protein 53 inducible nuclear protein 2): acts upstream of or within, IMP PMID:21467300
- Bmp2 (bone morphogenetic protein 2): acts upstream of or within, IGI with Runx2 (results in acquisition of features of osteoblast) PMID:15565649; IGI with Bmp6 (results in acquisition of features of osteoblast) PMID:16109715; IDA PMID:19208758; IGI with Akt1 PMID:19208758; 5 more | involved in, IDA (part of bone development) PMID:20551513; IDA PMID:7798324; IBA; ISO
- Dlk1 (delta like non-canonical Notch ligand 1): acts upstream of or within, IMP PMID:21308776
- Sox8 (SRY (sex determining region Y)-box 8): acts upstream of or within, IMP PMID:15753123
- Ccl3 (C-C motif chemokine ligand 3): involved in, ISS
- Bglap2 (bone gamma-carboxyglutamate protein 2): involved in, IBA
- Asf1a (anti-silencing function 1A histone chaperone): acts upstream of or within, IGI with H3f3a PMID:22705305; IGI with H3f3b PMID:22705305
- Bglap3 (bone gamma-carboxyglutamate protein 3): involved in, IBA
- Map3k7 (mitogen-activated protein kinase kinase kinase 7): involved in, IMP (part of bone development) PMID:20551513
- Mir3065 (microRNA 3065): involved in, IDA PMID:31281513
- Rspo2 (R-spondin 2): acts upstream of or within, IGI with Bmp2 PMID:19213727; IGI with Bmp2 (results in acquisition of features of osteoblast) PMID:19213727
- Dlx5 (distal-less homeobox 5): involved in, IDA PMID:15383550
- Bglap (bone gamma carboxyglutamate protein): involved in, IBA
- Fhl2 (four and a half LIM domains 2): involved in, IEP PMID:16311053
- Ccn4 (cellular communication network factor 4): involved in, IMP PMID:15331410
- Creb3l1 (cAMP responsive element binding protein 3-like 1): involved in, IMP PMID:19767743
- Igfbp5 (insulin-like growth factor binding protein 5): involved in, IEP PMID:16311053

Genes annotated directly: acts upstream of or within, ISO | involved in, IEA; ISO (5):
- Ptprb (protein tyrosine phosphatase receptor type B)
- Acvr2a (activin receptor IIA)
- Bmp7 (bone morphogenetic protein 7)
- Acvr1 (activin A receptor, type 1)
- Igfbp2 (insulin-like growth factor binding protein 2)

Genes annotated directly: involved in, IEA (9):
Bmp3, Cyp24a1, Gdf10, Gpnmb, Penk, Sfrp1, Shh, Snai1, Snai2

Genes annotated directly: involved in, IEA; ISO (4):
- Ctnnb1 (catenin beta 1)
- Smad5 (SMAD family member 5)
- Gli1 (GLI-Kruppel family member GLI1)
- Ccn2 (cellular communication network factor 2)

Genes annotated directly: involved in, ISO (7):
- Spp1 (secreted phosphoprotein 1)
- Zfp9 (zinc finger protein 9)
- Tmt1a3 (thiol methyltransferase 1A3)
- Tmt1a (thiol methyltransferase 1A1)
- Smad9 (SMAD family member 9)
- Fto (FTO alpha-ketoglutarate dependent dioxygenase)
- Mill1 (MHC I like leukocyte 1)

Shown not to apply (2):
- Lrrc17 (leucine rich repeat containing 17): involved in, IDA PMID:19336404
- Actn3 (actinin alpha 3): involved in, IMP PMID:21784188

Further genes annotated to more specific terms (16):
- Ache (acetylcholinesterase)
- Clec5a (C-type lectin domain family 5, member a)
- Hdac4 (histone deacetylase 4)
- Hdac5 (histone deacetylase 5)
- Hey1 (hairy/enhancer-of-split related with YRPW motif 1)
- Hoxa2 (homeobox A2)
- Jund (jun D proto-oncogene, AP-1 transcription factor subunit)
- Limd1 (LIM domains containing 1)
- Lrp5 (low density lipoprotein receptor-related protein 5)
- Men1 (multiple endocrine neoplasia 1)
- Notch1 (notch 1)
- Pth1r (parathyroid hormone 1 receptor)
- Pthlh (parathyroid hormone-like peptide)
- Satb2 (special AT-rich sequence binding protein 2)
- Sh3pxd2b (SH3 and PX domains 2B)
- Tnn (tenascin N)

GO term: osteoblast differentiation
The process whereby a relatively unspecialized cell acquires the specialized features of an osteoblast, a mesodermal or neural crest cell that gives rise to bone.
Identifier: GO:0001649
Synonyms: osteoblast cell differentiation
Parent terms: is a cell differentiation; part of ossification
Child terms with annotated genes: osteoblast fate commitment (6); osteoblast development (19)
